Phenotype: Cortical tubers
Species: Homo sapiens
Database: Human Phenotype Ontology gene annotations
Description: Cortical tubers in the brain are hamartomatous lesions typically located at the gray-white matter interface, commonly in the frontal and parietal lobes. Cortical tubers are composed of abnormal glial and neural cells, and the size, number, and location vary among patients.
Identifier: HP:0009717
Parent terms: is a Abnormal cerebral cortex morphology; is a Cerebral hamartoma

Genes with this phenotype in their diseases (3):
- IFNG (interferon gamma): tuberous sclerosis 2 (OMIM:613254, 60/67); Tuberous sclerosis complex (ORPHA:805, very frequent)
- TSC1 (TSC complex subunit 1): Tuberous sclerosis complex (ORPHA:805, very frequent); tuberous sclerosis 1 (OMIM:191100, 4/5)
- TSC2 (TSC complex subunit 2): tuberous sclerosis 2 (OMIM:613254, 60/67); Tuberous sclerosis complex (ORPHA:805, very frequent)
